Compound: thymidine
Organism: Homo sapiens
Source: DSigDB
Evidence: text mining of abstracts

Genes named with it (111):
- ABCA1 (ATP binding cassette subfamily A member 1): PMID 23515630, 20232314, 21782928, 22411700, 22366198, 20927110
- ACP2 (acid phosphatase 2, lysosomal): PMID 24931197, 21852335, 24558424, 22173053, 22811573, 22811573
- AGT (angiotensinogen): PMID 21873888, 20927110, 23537435, 20439821, 22091625
- AKR1B1 (aldo-keto reductase family 1 member B): PMID 21329682, 21329682, 23013666, 22954187, 21185853
- ATM (ATM serine/threonine kinase): PMID 24421316, 24421316, 21755443, 22414726, 20205745, 21616935
- ATP8A2 (ATPase phospholipid transporting 8A2): PMID 20218622, 21351540, 22243413, 22379084, 22154958, 24256410
- AURKB (aurora kinase B): PMID 23515630, 21755443, 21474603, 22414726, 20646049, 20358425
- BCL2 (BCL2 apoptosis regulator): PMID 21335336, 21963730, 23065294, 19931389, 23792342, 23592481
- BDNF-AS (BDNF antisense RNA): PMID 23352660, 20738018, 22048458, 22048458, 24682906, 24816445
- CASP3 (caspase 3): PMID 25020887, 22251027, 20653019, 19135664, 22066867, 20079829
- CASP9 (caspase 9): PMID 21833470, 19904610, 19904610, 19142583, 23922684
- CBL (Cbl proto-oncogene): PMID 22565418, 21821729, 23261986, 22531638, 21771971
- CBX8 (chromobox 8): PMID 23335999, 20127731, 21496299, 20721249, 22173053, 22116304
- CCR5 (C-C motif chemokine receptor 5): PMID 24224886, 21709569, 21819257, 20075058, 22162985
- CD28 (CD28 molecule): PMID 20233983, 21435270, 23883202, 20528588, 21531977, 23036994
- CD34 (CD34 molecule): PMID 22380729, 22070603, 20653019, 24375856, 23588700, 22178656
- CD4 (CD4 molecule): PMID 22553318, 24727519, 20875492, 23764315, 21698201, 24131853
- CD40 (CD40 molecule): PMID 24600560, 20806494, 21915344, 21741080, 21112482
- CD8A (CD8 subunit alpha): PMID 20369466, 23764315, 24131853, 23269574, 25038319, 21637110
- CDK1 (cyclin dependent kinase 1): PMID 20332618, 24091728, 20309622, 19923412, 20646288, 22926442
- CDK2 (cyclin dependent kinase 2): PMID 21563217, 20449574, 21029413, 20079829, 20956459, 20150619
- CDK20 (cyclin dependent kinase 20): PMID 20805374, 20696764, 23267839, 21368236, 23236503, 22702503
- CDK4 (cyclin dependent kinase 4): PMID 22170262, 25064703, 20309622, 24269839, 24269839, 20398797
- CEACAM1 (CEA cell adhesion molecule 1): PMID 23135904, 21308732, 20726981, 21324896, 21306641
- CHEK1 (checkpoint kinase 1): PMID 21616935, 20643585, 23150603, 20053681, 19923412, 23085462
- CYP2C8 (cytochrome P450 family 2 subfamily C member 8): PMID 19585271, 19585271, 19499222, 20439821, 21545219, 19608585
- CYREN (cell cycle regulator of NHEJ): PMID 21479859, 24177294, 23623146, 22173053, 21794876, 21152689
- DCK (deoxycytidine kinase): PMID 23319634, 21078952, 23148236, 23974370, 22571666, 20614893
- DCX (doublecortin): PMID 21646517, 21419108, 24462608, 21980195, 21980195, 23404673
- DDR2 (discoidin domain receptor tyrosine kinase 2): PMID 23076596, 20648496, 22154755, 22332357, 20359195, 23289583
- DECR1 (2,4-dienoyl-CoA reductase 1): PMID 19926617, 20571049, 24767050, 21276422, 22954684, 22553146
- DHFR (dihydrofolate reductase): PMID 20636973, 24655343, 22224900, 21987253, 21239528, 20483185
- DTYMK (deoxythymidylate kinase): PMID 22061826, 22283813, 21664010, 23240776, 23240776, 21801308
- EDN1 (endothelin 1): PMID 24581851, 24581851, 20127731, 23537435, 23537435, 20846129
- EGF (epidermal growth factor): PMID 19787411, 20687230, 19896460, 20927110, 20088784, 23588115
- EGFR (epidermal growth factor receptor): PMID 19787411, 20950058, 21867383, 22981710, 20927110, 20088784
- EPHB2 (EPH receptor B2): PMID 21718677, 23278864, 21057002, 22411700, 22366198, 22020741
- ERBIN (erbb2 interacting protein): PMID 22215544, 21451581, 24802030, 24448160, 22274133, 21794876
- EREG (epiregulin): PMID 20543978, 21564094, 23474730, 20050851, 20494166, 24056172
- ESR1 (estrogen receptor 1): PMID 21963730, 20664511, 20543978, 20639890, 21185853, 20494166
- F9 (coagulation factor IX): PMID 22967842, 22300379, 22148008, 20351626, 24855550, 21574992
- FGF13 (fibroblast growth factor 13): PMID 21489707, 23710476, 24265789, 24265789, 22020741, 22154958
- FLT1 (fms related receptor tyrosine kinase 1): PMID 22421332, 20544523, 20556524, 22096991, 22170262, 21741850
- FN1 (fibronectin 1): PMID 24735795, 20226872, 22553932, 21821729, 22811573, 19751734
- FOXP3 (forkhead box P3): PMID 22553601, 22272233, 21159825, 23883202, 20060595, 22192790
- GFAP (glial fibrillary acidic protein): PMID 22491885, 23431204, 22952666, 22898830, 23722058, 21865643
- H2AX (H2A.X variant histone): PMID 21755443, 20205745, 22142847, 21616935, 21525980, 20053681
- HMOX1 (heme oxygenase 1): PMID 23345623, 23345623, 23602216, 23813560, 24819505, 24819505
- HPD (4-hydroxyphenylpyruvate dioxygenase): PMID 22508434, 22981986, 21351540, 21268154, 22771608, 20233799
- IFNG (interferon gamma): PMID 20875492, 20175883, 19923857, 19942296, 24370834, 22848715
- IGF1 (insulin like growth factor 1): PMID 23278864, 23792342, 21239528, 22825921, 20522481, 24816445
- IGF2 (insulin like growth factor 2): PMID 19556211, 19556211, 20393014, 22153974, 20522481, 22269172
- IGFBP1 (insulin like growth factor binding protein 1): PMID 22180012, 22180012, 22079997, 23278864, 20820764, 22153974
- IL10 (interleukin 10): PMID 21094852, 23894834, 22553601, 24131853, 22382518, 23269574
- IL13 (interleukin 13): PMID 21867383, 23713660, 22091625, 23265862, 21624620
- IL2 (interleukin 2): PMID 22487390, 21094852, 22658578, 21435270, 21435270, 20578209
- IL27 (interleukin 27): PMID 19942296, 23713660, 22192790, 20551157, 24450920, 23265862
- IL2RA (interleukin 2 receptor subunit alpha): PMID 19923857, 21159825, 23883202, 23223899, 20060595, 20060595
- IL4 (interleukin 4): PMID 22015638, 19942296, 22302311, 21252618, 22735797, 23369287
- IL6 (interleukin 6): PMID 22066867, 23211816, 20820764, 24370834, 23223899, 22046394
- INS (insulin): PMID 23349489, 20233799, 21682759, 22825921, 22565418, 21076856
- INSR (insulin receptor): PMID 20233799, 22825921, 20209060, 23232726, 21854769, 23807920
- ISYNA1 (inositol-3-phosphate synthase 1): PMID 21273388, 21273388, 22382518, 24008769, 22589456, 22294836
- KDR (kinase insert domain receptor): PMID 21971294, 21390189, 20351626, 22553146, 22553146
- LCN1 (lipocalin 1): PMID 21591892, 22356232, 22215544, 24407036, 24407036, 24407036
- LDHA (lactate dehydrogenase A): PMID 23089351, 22964137, 20598228, 21308732, 23675192, 22761760
- MAPK3 (mitogen-activated protein kinase 3): PMID 22902634, 22902634, 22950999, 22332905, 20851886, 20232314
- MMP9 (matrix metallopeptidase 9): PMID 23871912, 23758794, 21565206, 21565206, 21890325, 23755975
- MSTO1 (misato mitochondrial distribution and morphology regulator 1): PMID 21467176, 21054750, 19665910, 20334563, 20713171, 20160634
- MTHFR (methylenetetrahydrofolate reductase): PMID 24455205, 22343422, 22375042, 21269855, 20589880
- MTOR (mechanistic target of rapamycin kinase): PMID 20844237, 24216105, 21240477, 24920919, 21945811, 22336586
- MTR (5-methyltetrahydrofolate-homocysteine methyltransferase): PMID 21749576, 19923857, 20528588, 25021064, 22848768, 23175722
- MYC (MYC proto-oncogene, bHLH transcription factor): PMID 20628382, 23274420, 24123681, 20662827, 20662827, 20442404
- NELFCD (negative elongation factor complex member C/D): PMID 22487390, 21698201, 22658578, 23211816, 22848715, 21235539
- NFKB2 (nuclear factor kappa B subunit 2): PMID 22653787, 20598681, 20418897, 20434534, 24056172, 20682912
- NSG1 (neuronal vesicle trafficking associated 1): PMID 20449574, 21402054, 19931389, 20956459, 21763782, 21496299
- OPTN (optineurin): PMID 22751949, 22751949, 21852335, 21368236, 21111629, 21224365
- PARP2 (poly(ADP-ribose) polymerase 2): PMID 22251058, 20721249, 21982576, 19585117, 19142583, 23922684
- PAX3 (paired box 3): PMID 21763782, 23267839, 22843228, 20164153, 23184467, 23807920
- PCNA (proliferating cell nuclear antigen): PMID 21178965, 22113341, 22251027, 23335999, 22586588, 20883816
- PGP (phosphoglycolate phosphatase): PMID 21335336, 20069337, 20030664, 21390189, 20812943, 21873312
- PNPLA3 (patatin like domain 3, 1-acylglycerol-3-phosphate O-acyltransferase): PMID 21682759, 22565418, 23267839, 20219117, 24560494, 21771971
- POLD4 (DNA polymerase delta 4, accessory subunit): PMID 24581851, 24779394, 20232314, 21782928, 22142847, 22825479
- PPARG (peroxisome proliferator activated receptor gamma): PMID 20228180, 23871912, 20127731, 22577768, 22981710, 24960117
- PRDX2 (peroxiredoxin 2): PMID 22981986, 20718629, 22962720, 21685533, 21126959, 22967907
- PRRT2 (proline rich transmembrane protein 2): PMID 23239854, 20132833, 20232314, 20426528, 23236503, 22967907
- PTK2B (protein tyrosine kinase 2 beta): PMID 22251027, 21624609, 23529183, 20883472, 23807920
- RASGRF1 (Ras protein specific guanine nucleotide releasing factor 1): PMID 20141573, 22759397, 21812649, 23952536, 19797611
- RBP3 (retinol binding protein 3): PMID 21467176, 24337320, 24337320, 24150760, 24150760, 24475272
- RHO (rhodopsin): PMID 20009085, 21467176, 20007826, 20646049, 22577768, 22876133
- RNASEH2A (ribonuclease H2 subunit A): PMID 20662827, 22825479, 23792773, 21915344, 20418897, 20418897
- ROCK1 (Rho associated coiled-coil containing protein kinase 1): PMID 23894834, 20060595, 20696764, 21276422, 21306641, 23997103
- ROS1 (ROS proto-oncogene 1, receptor tyrosine kinase): PMID 20832305, 22411700, 22914580, 21276422, 22553146, 19893321
- RUNX2 (RUNX family transcription factor 2): PMID 23135904, 21308732, 22359381, 20726981, 20726981
- SCARNA5 (small Cajal body-specific RNA 5): PMID 22576273, 20926007, 22776956, 22761760, 22531638
- SGSM3 (small G protein signaling modulator 3): PMID 23675192, 20696764, 21111629, 19741209, 20846129, 24018045
- SLC25A20 (solute carrier family 25 member 20): PMID 21224854, 22426572, 23137442, 19797611, 22967907
- SLC25A21 (solute carrier family 25 member 21): PMID 23500523, 23444334, 21987253, 23727425, 23771434, 21647614
- SLC29A1 (solute carrier family 29 member 1 (Augustine blood group)): PMID 21310713, 21382338, 20720035, 20720035, 23972793, 25070259
- SLC7A1 (solute carrier family 7 member 1): PMID 21435031, 21435031, 20373081, 23232726, 21647614, 24140467
- SMUG1 (single-strand-selective monofunctional uracil-DNA glycosylase 1): PMID 20556524, 22019710, 23053327, 22172390, 21245090, 21152689
- STAT3 (signal transducer and activator of transcription 3): PMID 22759397, 22759397, 20851886, 20589831, 20682912, 20682912
- TAF8 (TATA-box binding protein associated factor 8): PMID 20108896, 24058893, 23100362, 22029400, 21434607, 21887745
- TK2 (thymidine kinase 2): PMID 22741536, 20544518, 23229746, 22068047, 23554961, 23686779
- TNF (tumor necrosis factor): PMID 21452187, 22072377, 20578209, 21030411, 19942296, 24370834
- TP53 (tumor protein p53): PMID 22545114, 23824813, 21402054, 20883273, 23420078, 22414726
- TRAPPC9 (trafficking protein particle complex subunit 9): PMID 23318906, 22930591, 20233799, 21807133, 20508030, 20806494
- TSC1 (TSC complex subunit 1): PMID 22079596, 23647235, 25064703, 20699642, 22837425, 24294686
- TYMS (thymidylate synthetase): PMID 21498882, 21245530, 23143777, 20636973, 24690527, 23611499
- VEGFA (vascular endothelial growth factor A): PMID 21971294, 21985606, 23710476, 22326918, 22959450, 20007826
- WDR77 (WD repeat domain 77): PMID 20805374, 22154958, 21368236, 20851116, 24560494
